Zinc finger, PHD-type
Saccharomyces cerevisiae, YeastEnrichr library InterPro Domains 2019

Set type: genes whose proteins contain a domain or belong to a family

Genes (15):
BYE1 CTI6 ECM5 JHD1 JHD2 NTO1 PEP5 PHO23 RCO1 SET3 SET4 SNT2 SPP1 YNG1 YNG2
